# autosomal dominant polycystic kidney disease

Organism: Mus musculus
Source: Alliance of Genome Resources disease annotations
Evidence codes: IEA electronic annotation; TAS traceable author statement

A polycystic kidney disease characterized by the presence of multiple cysts located in the kidney resulting from ciliopathy that disrupts the function of primary cilium, inherited in an autosomal dominant fashion.

Associated genes (39):
- Angpt2 (angiopoietin 2): marker via orthology, IEA based on Angpt2 (Rno)
- Bicc1 (BicC family RNA binding protein 1): implicated, TAS (Bicc1<jcpk>) PMID:7723240
- C9 (complement component 9): marker via orthology, IEA based on C9 (Hsa)
- Cd14 (CD14 antigen): marker via orthology, IEA based on CD14 (Hsa)
- Cdkn1a (cyclin dependent kinase inhibitor 1A): marker via orthology, IEA based on CDKN1A (Hsa), Cdkn1a (Rno)
- Cfb (complement factor B): marker via orthology, IEA based on CFB (Hsa)
- Dnaaf1 (dynein, axonemal assembly factor 1): implicated via orthology, IEA based on dnaaf1 (Dre)
- Edn1 (endothelin 1): marker via orthology, IEA based on EDN1 (Hsa)
- Flnc (filamin C, gamma): implicated via orthology, IEA based on flncb (Dre)
- Fos (Fos proto-oncogene, AP-1 transcription factor subunit): marker via orthology, IEA based on FOS (Hsa)
- Gfer (growth factor, augmenter of liver regeneration): implicated via orthology, IEA based on ERV1 (Sce)
- Gpbar1 (G protein-coupled bile acid receptor 1): marker via orthology, IEA based on GPBAR1 (Hsa)
- Ift140 (intraflagellar transport 140): implicated via orthology, IEA based on IFT140 (Hsa)
- Ift88 (intraflagellar transport 88): implicated via orthology, IEA based on osm-5 (Cel)
- Il1rn (interleukin 1 receptor antagonist): marker via orthology, IEA based on IL1RN (Hsa)
- Itga8 (integrin alpha 8): marker via orthology, IEA based on ITGA8 (Hsa)
- Kif28 (kinesin family member 28): implicated via orthology, IEA based on klp-6 (Cel)
- Lats1 (large tumor suppressor): implicated via orthology, IEA based on lats1 (Dre)
- Lcn2 (lipocalin 2): marker via orthology, IEA based on LCN2 (Hsa)
- Lrp2 (low density lipoprotein receptor-related protein 2): marker via orthology, IEA based on Lrp2 (Rno)
- Lrp5 (low density lipoprotein receptor-related protein 5): implicated via orthology, IEA based on LRP5 (Hsa), Lrp5 (Rno)
- Mmp1a (matrix metallopeptidase 1a (interstitial collagenase)): marker via orthology, IEA based on MMP1 (Hsa)
- Mmp1b (matrix metallopeptidase 1b (interstitial collagenase)): marker via orthology, IEA based on MMP1 (Hsa)
- Mmp9 (matrix metallopeptidase 9): marker via orthology, IEA based on MMP9 (Hsa)
- Mtor (mechanistic target of rapamycin kinase): implicated via orthology, IEA based on MTOR (Hsa)
- Myc (Myc proto-oncogene, bHLH transcription factor): implicated, TAS (Tg(HBB-Myc)#Cos) PMID:9422539
- Nphp3 (nephronophthisis 3 (adolescent)): implicated, TAS (Nphp3<pcy>) PMID:3712587; TAS (Nphp3<pcy>) PMID:1883968; TAS (Nphp3<pcy>) PMID:28205547
- Pitx2 (paired-like homeodomain transcription factor 2): marker via orthology, IEA based on Pitx2 (Rno)
- Pkd1 (polycystin 1, transient receptor potential channel interacting): implicated via orthology, IEA based on PKD1 (Hsa), pkd1a (Dre)
- Pkd1l3 (polycystic kidney disease 1 like 3): implicated via orthology, IEA based on lov-1 (Cel)
- Pkd2 (polycystin 2, transient receptor potential cation channel): implicated, TAS (Pkd2<tm1.1Gwu>) PMID:28244683 | implicated via orthology, IEA based on PKD2 (Hsa); IEA based on PKD2 (Hsa), Pkd2 (Dme), pkd-2 (Cel), pkd2 (Dre)
- Pkd2l1 (polycystic kidney disease 2-like 1): implicated via orthology, IEA based on Pkd2 (Dme), pkd-2 (Cel)
- Pkd2l2 (polycystic kidney disease 2-like 2): implicated via orthology, IEA based on Pkd2 (Dme), pkd-2 (Cel)
- Pkhd1 (polycystic kidney and hepatic disease 1): implicated via orthology, IEA based on Pkhd1 (Rno)
- Rps6kb1 (ribosomal protein S6 kinase B1): marker via orthology, IEA based on Rps6kb1 (Rno)
- Serping1 (serine (or cysteine) peptidase inhibitor, clade G, member 1): marker via orthology, IEA based on SERPING1 (Hsa)
- Slc34a1 (solute carrier family 34 (sodium phosphate), member 1): marker via orthology, IEA based on Slc34a1 (Rno)
- Spp1 (secreted phosphoprotein 1): marker via orthology, IEA based on Spp1 (Rno)
- Stat6 (signal transducer and activator of transcription 6): marker via orthology, IEA based on STAT6 (Hsa)

Further genes annotated to more specific terms (4):
Dnajb11, Ganab, Alg5, Nek8

Identifier: DOID:898
Synonyms: ADPKD; adult polycystic kidney disease; congenital biliary ectasias
Parent terms: is a autosomal dominant disease; is a polycystic kidney disease
Child terms with annotated genes: polycystic kidney disease 8 (1); polycystic kidney disease 6 (1); polycystic kidney disease 7 (1); polycystic kidney disease 1 (2); polycystic kidney disease 2 (3); polycystic kidney disease 3 (1)
